microRNA set: Parkinson disease (part 2 of 2)
Species: Homo sapiens
Database: miEAA, KEGG mature

microRNAs, continued:
hsa-miR-5697, hsa-miR-3937, hsa-miR-7847-3p, hsa-miR-7854-3p, hsa-miR-591, hsa-miR-6829-3p, hsa-miR-1250-3p, hsa-miR-7853-5p, hsa-miR-598-3p, hsa-miR-6848-5p, hsa-miR-4690-5p, hsa-miR-4735-5p, hsa-miR-548ax, hsa-miR-6509-3p, hsa-miR-1288-5p, hsa-miR-3194-5p, hsa-miR-6738-3p, hsa-miR-548ba, hsa-miR-6722-5p, hsa-miR-150-3p, hsa-miR-877-5p, hsa-miR-4287, hsa-miR-1193, hsa-miR-3174, hsa-miR-4500,
hsa-miR-133b, hsa-miR-5580-3p, hsa-miR-6730-5p, hsa-miR-6871-5p, hsa-miR-22-3p, hsa-miR-4773, hsa-miR-4477a, hsa-miR-648, hsa-miR-3121-3p, hsa-miR-3664-3p, hsa-miR-7156-3p, hsa-miR-6870-5p, hsa-miR-4480, hsa-miR-593-5p, hsa-miR-3714, hsa-miR-6770-3p, hsa-miR-4276, hsa-miR-1911-5p, hsa-miR-3170, hsa-miR-564, hsa-miR-1266-5p, hsa-miR-92a-1-5p, hsa-miR-4708-5p, hsa-miR-6891-5p, hsa-miR-4525,
hsa-miR-1255b-2-3p, hsa-miR-411-5p, hsa-miR-5010-5p, hsa-miR-1251-3p, hsa-miR-30c-5p, hsa-miR-1295b-3p, hsa-miR-651-3p, hsa-miR-1279, hsa-miR-490-5p, hsa-miR-3118, hsa-miR-4799-3p, hsa-miR-1306-5p, hsa-miR-6749-3p, hsa-miR-6838-5p, hsa-miR-6780b-3p, hsa-miR-4795-3p, hsa-miR-5194, hsa-miR-4711-5p, hsa-miR-4278, hsa-miR-1275, hsa-miR-1197, hsa-miR-6134, hsa-miR-518f-5p, hsa-miR-3688-5p, hsa-miR-5694,
hsa-miR-660-3p, hsa-miR-505-5p, hsa-miR-761, hsa-miR-597-3p, hsa-miR-6778-5p, hsa-miR-6862-5p, hsa-miR-193a-3p, hsa-miR-5093, hsa-miR-5004-5p, hsa-miR-146b-3p, hsa-miR-4272, hsa-miR-548bb-3p, hsa-miR-526a-5p, hsa-miR-3689b-5p, hsa-miR-3163, hsa-miR-4710, hsa-miR-873-3p, hsa-miR-302d-5p, hsa-miR-409-3p, hsa-miR-328-3p, hsa-miR-4286, hsa-miR-2392, hsa-miR-4651, hsa-miR-320b, hsa-miR-548q,
hsa-miR-612, hsa-miR-619-5p, hsa-miR-7112-3p, hsa-miR-526b-3p, hsa-miR-4655-5p, hsa-miR-6510-5p, hsa-miR-519d-5p, hsa-miR-431-5p, hsa-miR-3690, hsa-miR-649, hsa-miR-637, hsa-miR-548i, hsa-miR-376c-5p, hsa-miR-150-5p, hsa-miR-664a-3p, hsa-let-7e-5p, hsa-miR-767-5p, hsa-miR-21-3p, hsa-miR-7843-5p, hsa-miR-6883-5p, hsa-miR-130b-5p, hsa-miR-374a-5p, hsa-miR-5196-5p, hsa-miR-376b-5p, hsa-miR-544b,
hsa-miR-4797-5p, hsa-miR-7160-5p, hsa-miR-514b-5p, hsa-miR-6729-3p, hsa-miR-518c-3p, hsa-miR-654-5p, hsa-miR-4661-3p, hsa-miR-493-5p, hsa-miR-345-3p, hsa-miR-504-5p, hsa-miR-301a-3p, hsa-miR-4308, hsa-miR-3918, hsa-miR-1224-5p, hsa-miR-628-5p, hsa-miR-19b-1-5p, hsa-miR-4526, hsa-miR-548b-5p, hsa-miR-2682-3p, hsa-miR-1304-5p, hsa-miR-3142, hsa-miR-6760-5p, hsa-miR-6842-5p, hsa-miR-6758-5p, hsa-miR-383-3p,
hsa-miR-6811-5p, hsa-miR-7111-5p, hsa-miR-4253, hsa-miR-4281, hsa-miR-4260, hsa-miR-3074-5p, hsa-miR-4779, hsa-miR-1343-3p, hsa-miR-7157-5p, hsa-miR-3159, hsa-miR-582-3p, hsa-miR-4505, hsa-miR-2116-3p, hsa-miR-412-3p, hsa-miR-4756-5p, hsa-miR-8081, hsa-miR-625-5p, hsa-miR-3689a-5p, hsa-miR-6752-3p, hsa-miR-483-5p, hsa-miR-4457, hsa-miR-4677-5p, hsa-miR-100-5p, hsa-miR-527, hsa-miR-6889-3p,
hsa-miR-9-5p, hsa-miR-450a-2-3p, hsa-miR-3148, hsa-miR-6791-3p, hsa-miR-4720-3p, hsa-miR-374b-5p, hsa-miR-4517, hsa-miR-3668, hsa-miR-7161-5p, hsa-miR-942-5p, hsa-miR-520e-3p, hsa-miR-6800-5p, hsa-miR-382-3p, hsa-miR-302e, hsa-miR-33a-5p, hsa-miR-1-3p, hsa-miR-30d-5p, hsa-miR-31-3p, hsa-miR-2114-5p, hsa-miR-4801, hsa-miR-3152-3p, hsa-miR-520f-5p, hsa-miR-625-3p, hsa-miR-636, hsa-miR-6875-5p,
hsa-miR-4433a-5p, hsa-miR-4691-3p, hsa-miR-6849-3p, hsa-miR-23c, hsa-miR-1270, hsa-miR-4641, hsa-miR-506-3p, hsa-miR-6744-3p, hsa-miR-3155a, hsa-miR-516a-3p, hsa-miR-4653-5p, hsa-miR-205-5p, hsa-miR-590-5p, hsa-miR-1260b, hsa-miR-624-3p, hsa-miR-1233-3p, hsa-miR-6865-5p, hsa-miR-6807-5p, hsa-miR-3122, hsa-miR-4304, hsa-miR-5704, hsa-miR-194-3p, hsa-miR-363-5p, hsa-miR-6794-3p, hsa-miR-3978,
hsa-miR-765, hsa-miR-497-3p, hsa-miR-1287-3p, hsa-miR-4652-3p, hsa-miR-339-3p, hsa-miR-545-3p, hsa-miR-4510, hsa-miR-324-5p, hsa-miR-4666b, hsa-miR-378a-3p, hsa-miR-18b-5p, hsa-miR-651-5p, hsa-miR-892a, hsa-miR-3192-3p, hsa-miR-7845-5p, hsa-miR-4472, hsa-miR-3143, hsa-miR-520a-3p, hsa-miR-629-5p, hsa-miR-548g-3p, hsa-miR-183-5p, hsa-miR-4789-5p, hsa-miR-6722-3p, hsa-miR-4746-3p, hsa-miR-181c-5p,
hsa-miR-4434, hsa-miR-6790-3p, hsa-miR-128-3p, hsa-miR-891a-3p, hsa-miR-6500-3p, hsa-miR-186-5p, hsa-miR-1245b-5p, hsa-miR-3907, hsa-miR-3922-5p, hsa-miR-486-3p, hsa-miR-223-5p, hsa-miR-195-5p, hsa-miR-5586-3p, hsa-miR-4463, hsa-miR-192-3p, hsa-miR-5685, hsa-miR-513b-3p, hsa-miR-766-5p, hsa-miR-552-3p, hsa-miR-6852-5p, hsa-miR-6819-3p, hsa-miR-519a-3p, hsa-miR-202-3p, hsa-miR-3943, hsa-miR-575,
hsa-miR-4691-5p, hsa-miR-219a-5p, hsa-miR-6889-5p, hsa-miR-488-5p, hsa-miR-4490, hsa-miR-4756-3p, hsa-miR-7851-3p, hsa-miR-6716-5p, hsa-miR-342-3p, hsa-miR-656-5p, hsa-miR-1207-3p, hsa-miR-3184-5p, hsa-miR-214-5p, hsa-miR-3202, hsa-miR-557, hsa-miR-7162-5p, hsa-miR-8067, hsa-miR-181b-5p, hsa-miR-2115-5p, hsa-miR-1289, hsa-miR-1199-5p, hsa-miR-640, hsa-miR-4778-5p, hsa-miR-8055, hsa-miR-31-5p,
hsa-miR-6737-5p, hsa-miR-627-5p, hsa-miR-4645-3p, hsa-miR-4665-5p, hsa-miR-543, hsa-miR-4790-3p, hsa-miR-3646, hsa-miR-655-5p, hsa-miR-7152-3p, hsa-miR-6761-5p, hsa-miR-93-5p, hsa-miR-222-3p, hsa-miR-193b-3p, hsa-miR-4659b-5p, hsa-miR-539-5p, hsa-miR-573, hsa-miR-4496, hsa-miR-1225-3p, hsa-miR-6747-3p, hsa-miR-4482-3p, hsa-miR-939-3p, hsa-miR-4732-5p, hsa-miR-744-3p, hsa-miR-6731-5p, hsa-miR-4314,
hsa-miR-4781-5p, hsa-miR-6086, hsa-miR-219b-3p, hsa-miR-4492, hsa-miR-339-5p, hsa-miR-4640-5p, hsa-miR-548z, hsa-miR-1237-3p, hsa-miR-8485, hsa-miR-6882-5p, hsa-miR-133a-3p, hsa-miR-548f-3p, hsa-miR-6500-5p, hsa-miR-4696, hsa-miR-4515, hsa-miR-34a-3p, hsa-miR-338-5p, hsa-miR-4252, hsa-miR-4451, hsa-miR-8054, hsa-miR-491-5p, hsa-miR-3689a-3p, hsa-miR-106a-5p, hsa-miR-548c-5p, hsa-miR-638,
hsa-miR-4467, hsa-miR-4529-5p, hsa-miR-548ar-5p, hsa-miR-4684-3p, hsa-miR-671-5p, hsa-miR-4672, hsa-miR-4753-3p, hsa-miR-4722-5p, hsa-miR-196b-5p, hsa-miR-1228-3p, hsa-miR-4761-5p, hsa-miR-6737-3p, hsa-miR-6508-5p, hsa-miR-188-3p, hsa-miR-3660, hsa-miR-4311, hsa-miR-6081, hsa-miR-4684-5p, hsa-miR-579-3p, hsa-miR-106b-3p, hsa-miR-6780a-3p, hsa-miR-106b-5p, hsa-miR-4747-5p, hsa-miR-4676-5p, hsa-miR-6858-3p,
hsa-miR-515-5p, hsa-miR-495-5p, hsa-miR-511-3p, hsa-miR-577, hsa-miR-3929, hsa-miR-3124-3p, hsa-miR-6729-5p, hsa-miR-4769-5p, hsa-miR-3936, hsa-miR-6801-3p, hsa-miR-6132, hsa-miR-548aw, hsa-miR-3688-3p, hsa-miR-4639-5p, hsa-miR-4796-3p, hsa-miR-3672, hsa-miR-1277-5p, hsa-miR-4674, hsa-miR-7160-3p, hsa-miR-4757-5p, hsa-miR-5193, hsa-miR-6745, hsa-miR-19b-2-5p, hsa-miR-921, hsa-miR-4650-3p,
hsa-miR-4271, hsa-miR-597-5p, hsa-miR-4291, hsa-let-7g-5p, hsa-miR-6754-5p, hsa-miR-9-3p, hsa-miR-4493, hsa-miR-199b-3p, hsa-miR-7110-3p, hsa-miR-4772-3p, hsa-miR-6892-5p, hsa-miR-1267, hsa-miR-127-3p, hsa-miR-216b-3p, hsa-miR-1265, hsa-miR-6869-5p, hsa-miR-4671-5p, hsa-miR-452-5p, hsa-miR-3664-5p, hsa-miR-1290, hsa-miR-302b-5p, hsa-miR-17-5p, hsa-miR-6736-5p, hsa-miR-33b-5p, hsa-miR-548av-3p,
hsa-miR-3924, hsa-miR-204-5p, hsa-miR-6502-3p, hsa-miR-6772-5p, hsa-miR-1178-3p, hsa-miR-548x-3p, hsa-miR-512-3p, hsa-miR-5189-5p, hsa-miR-200a-3p, hsa-miR-4649-5p, hsa-miR-122b-5p, hsa-miR-148a-5p, hsa-miR-92a-2-5p, hsa-miR-375-3p, hsa-miR-583, hsa-miR-206, hsa-miR-4312, hsa-miR-3139, hsa-miR-6753-5p, hsa-miR-4803, hsa-miR-132-3p, hsa-miR-3138, hsa-miR-432-3p, hsa-miR-137-3p, hsa-miR-133a-5p,
hsa-miR-6076, hsa-miR-5692b, hsa-miR-621, hsa-miR-6816-5p, hsa-miR-224-3p, hsa-miR-3916, hsa-miR-4770, hsa-miR-451b, hsa-miR-6888-5p, hsa-miR-3620-5p, hsa-miR-122b-3p, hsa-miR-20a-3p, hsa-miR-3682-5p, hsa-miR-6779-5p, hsa-miR-4781-3p, hsa-miR-6887-5p, hsa-miR-4279, hsa-miR-4724-5p, hsa-miR-4725-5p, hsa-miR-3940-3p, hsa-miR-526b-5p, hsa-miR-10a-5p, hsa-miR-5582-5p, hsa-miR-6878-5p, hsa-miR-6877-5p,
hsa-miR-6732-3p, hsa-miR-3064-3p, hsa-miR-455-3p, hsa-miR-4706, hsa-miR-4671-3p, hsa-miR-6890-3p, hsa-miR-3134, hsa-miR-4784, hsa-miR-4667-3p, hsa-miR-1247-5p, hsa-miR-4474-3p, hsa-miR-3145-5p, hsa-miR-6778-3p, hsa-miR-4719, hsa-miR-3192-5p, hsa-miR-6768-3p, hsa-miR-4659a-5p, hsa-miR-4755-3p, hsa-miR-371b-5p, hsa-miR-522-3p, hsa-miR-662, hsa-miR-3919, hsa-miR-6851-3p, hsa-miR-24-3p, hsa-miR-6799-3p,
hsa-miR-5682, hsa-miR-4731-5p, hsa-miR-4795-5p, hsa-miR-642a-3p, hsa-miR-138-5p, hsa-miR-554, hsa-miR-646, hsa-miR-125a-3p, hsa-miR-3914, hsa-miR-183-3p, hsa-miR-4683, hsa-miR-4685-5p, hsa-miR-1238-3p, hsa-miR-6505-3p, hsa-miR-4726-3p, hsa-miR-6788-5p, hsa-miR-4692, hsa-miR-5196-3p, hsa-miR-378a-5p, hsa-miR-4290, hsa-let-7d-5p, hsa-miR-149-5p, hsa-miR-548ao-5p, hsa-miR-505-3p, hsa-miR-2053,
hsa-miR-15b-5p, hsa-miR-3186-5p, hsa-miR-6842-3p, hsa-miR-3671, hsa-miR-6845-5p, hsa-miR-4468, hsa-miR-4524b-3p, hsa-miR-578, hsa-miR-548h-3p, hsa-miR-5004-3p, hsa-miR-4475, hsa-miR-532-3p, hsa-miR-1236-5p, hsa-miR-1297, hsa-miR-3529-5p, hsa-miR-6501-3p, hsa-miR-6771-5p, hsa-miR-8089, hsa-miR-5589-3p, hsa-miR-4465, hsa-miR-4802-3p, hsa-miR-4516, hsa-miR-4733-5p, hsa-miR-559, hsa-miR-3613-3p,
hsa-miR-6787-5p, hsa-miR-7159-3p, hsa-miR-5189-3p, hsa-miR-6735-5p, hsa-miR-6078, hsa-miR-545-5p, hsa-miR-125b-1-3p, hsa-miR-889-3p, hsa-miR-3173-5p, hsa-miR-6829-5p, hsa-miR-155-5p, hsa-miR-520d-3p, hsa-miR-6859-3p, hsa-miR-4303, hsa-miR-1296-5p, hsa-miR-130a-3p, hsa-miR-548aj-5p, hsa-miR-4700-3p, hsa-miR-135b-5p, hsa-miR-6077, hsa-miR-4433b-3p, hsa-miR-6887-3p, hsa-miR-6770-5p, hsa-miR-6805-5p, hsa-miR-136-5p,
hsa-miR-217-5p, hsa-miR-4729, hsa-miR-6845-3p, hsa-miR-7704, hsa-miR-5700, hsa-miR-3180-3p, hsa-miR-3130-3p, hsa-miR-6512-5p, hsa-miR-556-5p, hsa-miR-4738-3p, hsa-miR-6508-3p, hsa-miR-4530, hsa-miR-191-5p, hsa-miR-3157-3p, hsa-miR-367-5p, hsa-miR-27a-5p, hsa-miR-4638-5p, hsa-miR-4701-5p, hsa-miR-6088, hsa-miR-4318, hsa-miR-7703, hsa-miR-23a-5p, hsa-miR-3153, hsa-miR-34b-3p, hsa-miR-3913-3p,
hsa-miR-2355-5p, hsa-miR-1233-5p, hsa-let-7b-5p, hsa-miR-548v, hsa-miR-3149, hsa-miR-1322, hsa-miR-3165, hsa-miR-4675, hsa-miR-6516-5p, hsa-miR-6785-5p, hsa-miR-4647, hsa-miR-1227-5p, hsa-miR-3157-5p, hsa-miR-519b-3p, hsa-miR-516b-5p, hsa-miR-6838-3p, hsa-miR-147a, hsa-miR-4270, hsa-miR-653-3p, hsa-miR-6755-5p, hsa-miR-708-5p, hsa-miR-1261, hsa-miR-548as-5p, hsa-miR-6764-5p, hsa-miR-1205,
hsa-miR-4656, hsa-miR-3183, hsa-miR-3132, hsa-miR-4482-5p, hsa-miR-6821-3p, hsa-miR-3662, hsa-miR-4713-5p, hsa-miR-7705, hsa-miR-1224-3p, hsa-miR-520g-3p, hsa-miR-376b-3p, hsa-miR-6825-5p, hsa-miR-668-3p, hsa-miR-425-3p, hsa-miR-589-3p, hsa-miR-518a-5p, hsa-miR-323a-5p, hsa-miR-6822-5p, hsa-miR-4673, hsa-miR-6885-3p, hsa-miR-6514-5p, hsa-miR-188-5p, hsa-miR-300, hsa-miR-3605-3p, hsa-miR-642a-5p,
hsa-miR-140-5p, hsa-miR-4735-3p, hsa-miR-4313, hsa-miR-610, hsa-miR-518e-5p, hsa-miR-212-5p, hsa-miR-302c-3p, hsa-miR-888-3p, hsa-miR-4329, hsa-miR-4689, hsa-miR-3196, hsa-miR-500b-3p, hsa-miR-139-3p, hsa-miR-197-5p, hsa-miR-935, hsa-miR-124-5p, hsa-miR-3190-5p, hsa-miR-199b-5p, hsa-miR-1972, hsa-miR-3650, hsa-miR-4723-3p, hsa-miR-569, hsa-miR-151a-5p, hsa-miR-7162-3p, hsa-miR-3922-3p,
hsa-miR-7154-3p, hsa-miR-382-5p, hsa-miR-3622b-5p, hsa-miR-6836-5p, hsa-miR-4680-5p, hsa-miR-4284, hsa-miR-892c-3p, hsa-miR-548c-3p, hsa-miR-507, hsa-miR-4458, hsa-miR-1185-5p, hsa-miR-4487, hsa-miR-6874-5p, hsa-miR-5787, hsa-miR-203b-5p, hsa-miR-335-5p, hsa-miR-421, hsa-miR-6503-5p, hsa-miR-20b-3p, hsa-miR-484, hsa-miR-3614-5p, hsa-miR-1249-5p, hsa-miR-365b-3p, hsa-miR-658, hsa-miR-5091,
hsa-miR-193b-5p, hsa-miR-4294, hsa-miR-6791-5p, hsa-miR-4295, hsa-miR-7852-3p, hsa-miR-4263, hsa-miR-6781-5p, hsa-miR-6794-5p, hsa-miR-8084, hsa-miR-3156-5p, hsa-miR-6742-3p, hsa-miR-4293, hsa-miR-4460, hsa-miR-548h-5p, hsa-miR-5589-5p, hsa-miR-576-5p, hsa-miR-1253, hsa-miR-6864-3p, hsa-miR-6866-5p, hsa-miR-3612, hsa-miR-4776-3p, hsa-miR-550b-2-5p, hsa-miR-548j-3p, hsa-miR-5588-5p, hsa-miR-2276-3p,
hsa-miR-4727-5p, hsa-let-7c-3p, hsa-miR-6727-3p, hsa-miR-377-5p, hsa-miR-6807-3p, hsa-miR-5681a, hsa-miR-4254, hsa-miR-320e, hsa-miR-489-3p, hsa-miR-548az-3p, hsa-miR-1321, hsa-miR-643, hsa-miR-432-5p, hsa-miR-144-3p, hsa-miR-4728-5p, hsa-miR-4743-3p, hsa-miR-4255, hsa-miR-330-3p, hsa-miR-6812-5p, hsa-miR-520a-5p, hsa-miR-384, hsa-miR-3942-3p, hsa-miR-6763-5p, hsa-miR-5571-3p, hsa-miR-1227-3p,
hsa-miR-371b-3p, hsa-miR-147b-3p, hsa-miR-875-5p, hsa-miR-1301-3p, hsa-miR-4759, hsa-miR-6867-3p, hsa-miR-3529-3p, hsa-miR-5011-3p, hsa-miR-4518, hsa-miR-6787-3p, hsa-miR-7156-5p, hsa-miR-3689e, hsa-miR-6879-5p, hsa-miR-6129, hsa-miR-18a-5p, hsa-miR-23a-3p, hsa-miR-4724-3p, hsa-miR-518d-5p, hsa-miR-6846-3p, hsa-miR-4685-3p, hsa-miR-1976, hsa-miR-3691-3p, hsa-miR-1264, hsa-miR-550a-5p, hsa-miR-297,
hsa-miR-3614-3p, hsa-miR-661, hsa-miR-372-3p, hsa-miR-6512-3p, hsa-miR-1285-3p, hsa-miR-548ae-5p, hsa-miR-6810-3p, hsa-miR-3679-3p, hsa-miR-4540, hsa-miR-1915-5p, hsa-miR-182-5p, hsa-miR-3177-5p, hsa-miR-6856-5p, hsa-miR-548ap-3p, hsa-miR-3606-3p, hsa-miR-3194-3p, hsa-miR-4659a-3p, hsa-miR-7114-3p, hsa-miR-525-5p, hsa-miR-4297, hsa-miR-27a-3p, hsa-miR-96-5p, hsa-miR-4528, hsa-miR-4484, hsa-miR-6866-3p,
hsa-miR-7110-5p, hsa-miR-2681-5p, hsa-miR-548d-3p, hsa-miR-6835-5p, hsa-miR-4768-5p, hsa-miR-106a-3p, hsa-miR-5692a, hsa-miR-149-3p, hsa-miR-1305, hsa-miR-520f-3p, hsa-miR-6769a-3p, hsa-miR-6867-5p, hsa-miR-6834-5p, hsa-miR-4633-3p, hsa-miR-6798-5p, hsa-miR-3677-5p, hsa-miR-584-5p, hsa-miR-675-3p, hsa-miR-365a-3p, hsa-miR-8076, hsa-miR-1287-5p, hsa-miR-1298-5p, hsa-miR-3652, hsa-miR-3155b, hsa-miR-5197-5p,
hsa-miR-6847-3p, hsa-miR-197-3p, hsa-miR-4802-5p, hsa-miR-6801-5p, hsa-miR-223-3p, hsa-miR-466, hsa-miR-329-5p, hsa-miR-4762-3p, hsa-miR-1236-3p, hsa-miR-190a-3p, hsa-miR-4539, hsa-miR-187-3p, hsa-miR-211-5p, hsa-miR-3135b, hsa-miR-138-2-3p, hsa-miR-15a-5p, hsa-miR-4707-5p, hsa-miR-4502, hsa-miR-503-5p, hsa-miR-633, hsa-miR-3915, hsa-miR-4301, hsa-miR-2861, hsa-miR-519c-3p, hsa-miR-423-5p,
hsa-miR-192-5p, hsa-miR-3152-5p, hsa-miR-4999-3p, hsa-miR-199a-3p, hsa-miR-141-3p, hsa-miR-650, hsa-miR-1226-3p, hsa-miR-5000-5p, hsa-miR-3198, hsa-miR-3974, hsa-miR-5006-3p, hsa-miR-6079, hsa-miR-26a-1-3p, hsa-miR-208b-3p, hsa-miR-4687-3p, hsa-miR-1248, hsa-miR-6831-5p, hsa-miR-5571-5p, hsa-miR-30e-3p, hsa-miR-634, hsa-miR-5003-3p, hsa-miR-4473, hsa-miR-4745-5p, hsa-miR-1245b-3p, hsa-miR-516b-3p,
hsa-miR-302f, hsa-miR-6882-3p, hsa-miR-4725-3p, hsa-miR-6826-3p, hsa-miR-6804-5p, hsa-miR-8085, hsa-miR-101-3p, hsa-miR-3680-3p
